# regulation of cellular hyperosmotic salinity response

Organism: Macaca mulatta
Source: Gene Ontology annotations
Aspect: biological process
Evidence codes: IEA electronic annotation

Any process that modulates the frequency, rate or extent of cellular hyperosmotic salinity response.

Genes annotated directly: involved in, IEA (4):
- MICU1 (mitochondrial calcium uptake 1)
- EFHD1 (EF-hand domain family member D1)
- SLC25A23 (solute carrier family 25 member 23)
- LETM1 (leucine zipper and EF-hand containing transmembrane protein 1)

Identifier: GO:1900069
Synonyms: regulation of cellular response to hyperosmotic salt stress
Parent terms: is a regulation of cellular response to osmotic stress; is a regulation of response to salt stress
Regulates: regulates cellular hyperosmotic salinity response
